# Exc L3-5 RORB LNX2, allen brain

Organism: Homo sapiens
Source: Human Reference Atlas ASCT+B tables
Organ: allen brain
References: Bakken, Trygve E et al. 2021. “Comparative Cellular Analysis of Motor Cortex in Human, Marmoset and Mouse.” Nature 598 (7879): 111–19. https://doi.org/10.1038/s41586-021-03465-8.; https://doi.org/10.1038/s41586-021-03465-8

Gene markers (3):
- LOC105374971 (uncharacterized LOC105374971)
- LOC105377703
- TRABD2A (TraB domain containing 2A)

Located in: Primary motor cortex
